hsa-miR-616
Homo sapiens, Harmonizome dataset TargetScan Predicted Nonconserved microRNA Targets

microRNA 616. microRNAs (miRNAs) are short (20-24 nt) non-coding RNAs that are involved in post-transcriptional regulation of gene expression in multicellular organisms by affecting both the stability and translation of mRNAs. miRNAs are transcribed by RNA polymerase II as part of capped and polyadenylated primary transcripts (pri-miRNAs) that can be either protein-coding or non-coding. The primary transcript is cleaved by the Drosha ribonuclease III enzyme to produce an approximately 70-nt stem-loop precursor miRNA (pre-miRNA), which is further cleaved by the cytoplasmic Dicer ribonuclease to generate the mature miRNA and antisense miRNA star (miRNA*) products. The mature miRNA is incorporated into a RNA-induced silencing complex (RISC), which recognizes target mRNAs through imperfect base pairing with the miRNA and most commonly results in translational inhibition or destabilization of the target mRNA. The RefSeq represents the predicted microRNA stem-loop. [provided by RefSeq, Sep 2009] (NCBI Entrez Gene Database, 693201)

Link: http://www.targetscan.org/cgi-bin/targetscan/vert_70/targetscan.cgi?mirg=hsa-miR-616
Set type: microRNA
Association: target gene-microRNA associations predicted using nonconserved miRNA seed sequences
Measurement: association by computational motif search

Genes (381):
CHAC2, OSMR, TXK, LILRB4, MYOZ2, SLC12A2, BRD1, RBM43, MAGEE2, DCUN1D4, ANTXR1, TOMM5, MAEL, FFAR3, ABHD6, CCDC112, NCAPG2, SERPINH1, RRN3, CGGBP1, STAM, DAPK1, MZT1, TLK2, APRG1,
LOC100289561, RBM26, GC, RAB27B, INSL4, ZNF568, BCO1, FAM131B, SNX15, COQ5, ZBTB41, HTRA4, IFT57, TNFSF14, DEDD, HSD17B7, CASP3, SPANXD, UPP2, MAT2A, CEP350, GPR12, SYN3, LPAR1, SYNPO2,
PRB1, HPGD, SLC17A8, NUCLEOLIN, GMCL1, HJV, PROX1, PLAA, PRB2, ATOH8, TRIB1, CYP3A4, TBX22, PDE6H, KLHL4, DEK, CDC7, SS18, ZNF782, ZNF571, NMRK1, SCGB1D2, PDE8B, NXPE1, CDH18,
SLC2A5, MARCHF9, SERF2, GK, KDM6A, SLC12A8, DTNA, SERPINB5, PCARE, ZNF596, CCDC149, KCNJ1, SOFU1, AIPL1, PECR, ZNF561, PWWP2A, TMEM87A, BPNT2, TMPRSS13, WDR43, MSANTD1, GLRA2, CNOT12, TP73,
TAC1, LRRIQ3, RB1, KANK4, NEDD4L, PALM2AKAP2, ASB13, CHCHD1, BPGM, KRT25, LILRB5, TRMT112, CIBAR1, ADPGK, ARL8A, PRR23A, KLHL31, ARHGAP6, APOBEC2, ARHGAP27, MTUS1, ADGRG6, SLC25A36, G0S2, TMPRSS5,
MORN4, RIMS2, PRKCE, NUDT21, COG6, MARCHF5, FBXO36, ATRX, NEUROD4, STON1, KRTAP3-3, SFMBT2, RBM27, THBS2, ZNF711, SLC16A9, SLC15A2, DCUN1D1, CCDC88C, MIDEAS, HNRNPUL1, TLR1, KRT38, IGFL3, AK4,
FKBP15, ZNF850, CD300E, CEP63, ZNF3, CYRIB, C20orf141, CPED1, QKI, ZBTB1, RABL3, BZW1, GATA3, CFAP300, CHD2, KIF5B, BCAP29, P2RY2, STX8, IQGAP1, ZNF10, ZC3H13, GCSAML, DORIP1, CHMP1A,
NKAIN4, NLRP3, ST6GAL2, MAK, OOSP2, MAP4K4, CEP170, CHRNA3, PLCB3, SACK1D, GK5, MOSPD2, HEPHL1, ING3, PLEKHA1, DSTYK, AKR1D1, SIK1, CCR6, NXPE3, FER1L6, TMC8, PATE1, ZNF474, EXOSC8,
PRKX, ABHD17B, AXIN2, DHX35, KLHL27, SOD1, KCNH8, SNX13, SLC35E4, LAPTM4B, CT55, TRIM2, MC2R, PSMA5, LY75, FIP1L1, OPRK1, FXYD3, CHRM5, SGIP1, EPAS1, SOBP, POFUT1, WDR20, HSD17B12,
MKX, RAI14, FSHB, NUDT10, DUSP18, DCLRE1C, BBOX1, ANO3, EPB41L2, USP3, SOCS5, CEP55, TEK, SETD9, ANKRD65, FGF7, C1QTNF8, CCR8, SANBR, APOL4, MEOX2, SP100, CD302, EPO, MAT1A,
MGME1, MTRFR, HLA-DQA2, AKTIP, LMAN1, ARL13B, AFF1, SH3RF1, LMO4, RDH10, OIT3, SAP30L, ANK1, DPYD, LY75-CD302, TMPO, ORC4, TRAF3, ORC5, IL11, USP22, CHGB, AWAT2, DLL1, MEDAG,
SNTB1, VNN1, CXCL5, ZNF146, IGFBP5, SAP130, CORO1C, TLR2, HOXD1, EXOC5, CD6, SFRP1, DAGLB, MELTF, GJC3, AGPS, PLXDC1, CD274, SLC25A43, GPM6A, IL20, PRR5L, ZBTB2, PUDP, ZNF343,
TRNT1, CALN1, KCNV2, FKBP9, TNFRSF11B, ZNF253, SENP5, DLX6, PLCB1, NPTN, KDR, PTPN22, SHC4, AQP9, C11orf87, NRG1, SGMS1, SHC1, ICAM1, KIAA0825, HACL1, TLE4, RBSN, TMEM184C, STAU2,
LPO, ORMDL1, STN1, ZNF780A, UBE2I, SERPINB4, SOX7, BHMT2, ZMYM5, USP7, IKZF3, ILF3, ZEB2, STMN1, CWC25, RPGRIP1L, SEMA6A, GLRA3, EN1, POLR3F, TFB1M, CDH13, DNAJC27, FBXW8, SLC6A15,
DZIP1, UBE2W, MAGEB4, PBOV1, MOAP1, CD44, TRIQK, ZNF658, C1orf116, NHLRC2, WSCD1, SUMO3, CIDEA, RORB, NF1, MRPL30, SAMD13, ARFIP2, DZANK1, TRDN, CD300C, VTCN1, SGCB, ZNF492, ZNF93,
COL5A2, HM13, GOLM2, RGS5, FLRT2, SLC16A14
